Organism: Mus musculus
Source: Mouse Genome Informatics, Mammalian Phenotype annotations of single-gene genotypes

Genes whose perturbation gives this phenotype (14):
- Foxc1 (forkhead box C1): Foxc1<tm1Blh>/Foxc1<tm1Blh> PMID:16412416
- Cpeb3 (cytoplasmic polyadenylation element binding protein 3): Cpeb3<em1Gaoxu>/Cpeb3<em1Gaoxu> PMID:34930897
- Scarb1 (scavenger receptor class B, member 1): Scarb1<tm1Kri>/Scarb1<tm1Kri> PMID:25368174
- Nobox (NOBOX oogenesis homeobox): Nobox<tm1Rajk>/Nobox<tm1Rajk> PMID:15326356
- Wnt4 (WNT family member 4): Wnt4<tm1Amc>/Wnt4<tm1Amc> PMID:9989404
- Tex12 (testis expressed 12): Tex12<tm1Hoog>/Tex12<tm1Hoog> PMID:18611960
- Tmco1 (transmembrane and coiled-coil domains 1): Tmco1<tm1Tsta>/Tmco1<tm1Tsta> PMID:29467381
- Fshr (follicle stimulating hormone receptor): Fshr<tm1Saco>/Fshr<+> PMID:12135868
- Elavl2 (ELAV like RNA binding protein 2): Elavl2<tm1.2Ysa>/Elavl2<tm1.2Ysa> PMID:31657143
- Foxo3 (forkhead box O3): Foxo3<Gt(VICTR20)1Kca>/Foxo3<Gt(VICTR20)1Kca> PMID:14978268
- Lhx8 (LIM homeobox protein 8): Lhx8<tm1Lmgd>/Lhx8<tm1Lmgd> PMID:18509161; Lhx8<tm1Lmgd>/Lhx8<tm1Lmgd> PMID:29329412
- Ggt1 (gamma-glutamyltransferase 1): Ggt1<tm1Zuk>/Ggt1<tm1Zuk> PMID:11089562
- Lsm14b (LSM family member 14B): Lsm14b<tm1a(KOMP)Mbp>/Lsm14b<tm1a(KOMP)Mbp> PMID:37083226
- Tbpl2 (TATA box binding protein like 2): Tbpl2<tm1.1Lzt>/Tbpl2<tm1.1Lzt> PMID:19759265

Phenotype: oocyte degeneration
a retrogressive impairment of function or destruction of the female germ cells
Identifier: MP:0009093
Parent terms: is a abnormal female germ cell morphology
